Organism: Homo sapiens
Source: Harmonizome dataset NURSA Protein-Protein Interactions
Set type: interacting protein
Association: protein-protein associations by co-occurrence of proteins in complexes recovered using IP-MS
Measurement: protein complex by immuno-precipitation followed by mass spectrometry

Genes (3):
EHMT1 WIZ CDYL

Gene list: EHMT2
euchromatic histone-lysine N-methyltransferase 2. This gene is located in a gene cluster within the human major histocompatibility complex class III region on chromosome 6. This gene was thought to be two different genes, NG36 and G9a, adjacent to each other but recent publications show that there is only a single gene at this locus. The encoded protein is a histone methyltransferase, which may be involved in repression of transcription. Alternative splicing results in multiple transcript variants. [provided by RefSeq, Jan 2014] (NCBI Entrez Gene Database, 10919)
Link: http://www.ncbi.nlm.nih.gov/gene/10919
